Organism: Rattus norvegicus
Source: Gene Ontology annotations
Aspect: biological process
Evidence codes: IEA electronic annotation; ISO sequence orthology

Genes annotated directly (2):
- Top2a (DNA topoisomerase II alpha): involved in, ISO
- Top2b (DNA topoisomerase II beta): involved in, IEA; ISO

GO term: positive regulation of single stranded viral RNA replication via double stranded DNA intermediate
Any process that activates or increases the frequency, rate or extent of retroviral genome replication.
Identifier: GO:0045870
Synonyms: positive regulation of retroviral genome replication; up regulation of retroviral genome replication; up-regulation of retroviral genome replication; upregulation of retroviral genome replication
Parent terms: is a positive regulation of viral genome replication; is a regulation of single stranded viral RNA replication via double stranded DNA intermediate; is a positive regulation of RNA biosynthetic process
Regulates: positively regulates single stranded viral RNA replication via double stranded DNA intermediate
